# mesodermal-endodermal cell signaling

Organism: Homo sapiens
Source: Gene Ontology annotations
Aspect: biological process
Evidence codes: IMP mutant phenotype

Any process that mediates the transfer of information from mesodermal cells to endodermal cells.

Genes annotated directly (1):
- HMGA2 (high mobility group AT-hook 2): involved in, IMP PMID:17624332

Identifier: GO:0003131
Synonyms: mesodermal-endodermal cell signalling
Parent terms: is a cell-cell signaling
